Structure: T1 rib cartilage condensation
Species: Mus musculus
Database: Alliance of Genome Resources curated wild-type expression
Identifier: EMAPA:19410
Parent terms: part of rib cartilage condensation
Aspect: anatomical structure

Genes expressed here (2):
- Hoxa5 (homeobox A5): (TS22, immunohistochemistry) PMID:35557949
- Sox9 (SRY (sex determining region Y)-box 9): (TS21, immunohistochemistry) PMID:35557949; (TS22, immunohistochemistry) PMID:35557949
